Nephrocalcinosis
Homo sapiens, DisGeNET, all sources

UMLS: C0027709
Class: Disease or Syndrome

Score 0.3 or more (4):
- PHEX (phosphate regulating endopeptidase X-linked)
- POMC (proopiomelanocortin)
- PTH (parathyroid hormone)
- SLC26A1 (solute carrier family 26 member 1)

Score 0.1 to 0.3 (63):
CYP24A1 CLDN16 CLDN19 CLCN5 SLC34A1 FAM20A ATP6V1B1 KCNJ1 CASR HNF4A SLC4A1 SLC12A1 AGXT GATA3 HSD11B2 OCRL AMMECR1 ATP6V0A4 CLPB ALPL ABCC6 CDKN1C COL4A3 ELN FAH
FBN1 GALNT3 GNA11 GTF2I HLA-DRB1 IGF2 KCNQ1 LIMK1 MEFV MEN1 MYO5B ENPP1 PTH1R RFC2 SLC3A1 SRP54 STX3 CLIP2 ALMS1 PEX3 BAZ1B GCM2 GRHPR GTF2IRD1 KCNQ1OT1
VAX2 VPS33B TBL2 SBDS PIGT BTNL2 TBC1D24 VIPAS39 CDC73 HOGA1 DNAJC21 H19 H19-ICR

Score below 0.1, mostly text-mined (51):
- SLC34A3 (solute carrier family 34 member 3)
- CLCNKB (chloride voltage-gated channel Kb)
- LRP2 (LDL receptor related protein 2)
- PTGS2 (prostaglandin-endoperoxide synthase 2)
- SPP1 (secreted phosphoprotein 1)
- RBFOX2 (RNA binding fox-1 homolog 2)
- MRGPRF (MAS related GPR family member F)
- ALPP (alkaline phosphatase, placental)
- ANXA2 (annexin A2)
- STS (steroid sulfatase)
- ATHS (atherosclerosis susceptibility (lipoprotein associated))
- CA2 (carbonic anhydrase 2)
- CD44 (CD44 molecule (IN blood group))
- CST3 (cystatin C)
- CYLD (CYLD lysine 63 deubiquitinase)
- CYP27B1 (cytochrome P450 family 27 subfamily B member 1)
- DCT (dopachrome tautomerase)
- SLC26A3 (solute carrier family 26 member 3)
- FGL1 (fibrinogen like 1)
- GH1 (growth hormone 1)
- HPS1 (HPS1 biogenesis of lysosomal organelles complex 3 subunit 1)
- IHH (Indian hedgehog signaling molecule)
- IL1A (interleukin 1 alpha)
- IL1B (interleukin 1 beta)
- MT-CO2 (mitochondrially encoded cytochrome c oxidase II)
- SLC5A1 (solute carrier family 5 member 1)
- SLC12A3 (solute carrier family 12 member 3)
- SLPI (secretory leukocyte peptidase inhibitor)
- TLR4 (toll like receptor 4)
- BSND (barttin CLCNK type accessory subunit beta)
- AP3B1 (adaptor related protein complex 3 subunit beta 1)
- CLDN10 (claudin 10)
- LGI1 (leucine rich glioma inactivated 1)
- RAPGEF5 (Rap guanine nucleotide exchange factor 5)
- CCL27 (C-C motif chemokine ligand 27)
- BRD4 (bromodomain containing 4)
- ATRNL1 (attractin like 1)
- PDLIM3 (PDZ and LIM domain 3)
- PYCARD (PYD and CARD domain containing)
- NAT10 (N-acetyltransferase 10)
- TRPV6 (transient receptor potential cation channel subfamily V member 6)
- TRPV5 (transient receptor potential cation channel subfamily V member 5)
- TWNK (twinkle mtDNA helicase)
- TNMD (tenomodulin)
- ASRGL1 (asparaginase and isoaspartyl peptidase 1)
- MAP1LC3B (microtubule associated protein 1 light chain 3 beta)
- NLRP3 (NLR family pyrin domain containing 3)
- CYP2R1 (cytochrome P450 family 2 subfamily R member 1)
- TRPM6 (transient receptor potential cation channel subfamily M member 6)
- MFT2 (Trichoepithelioma, multiple familial, 2)
- MTCO2P12 (MT-CO2 pseudogene 12)
